Pathway: PID_CXCR3_PATHWAY
Species: Rattus norvegicus
Database: MSigDB C2, Enrichment Map gene sets
Note: members projected from human orthologs

Genes (41):
- Pf4 (platelet factor 4)
- Mtor (mechanistic target of rapamycin kinase)
- Map2k2 (mitogen activated protein kinase kinase 2)
- Pik3r1 (phosphoinositide-3-kinase regulatory subunit 1)
- Hras (HRas proto-oncogene, GTPase)
- Cxcl10 (C-X-C motif chemokine ligand 10)
- Mlst8 (MTOR associated protein MLST8)
- Pik3cd (phosphatidylinositol-4,5-bisphosphate 3-kinase, catalytic subunit delta)
- Mapkap1 (MAPK associated protein 1)
- Itgb2 (integrin subunit beta 2)
- Gnao1 (G protein subunit alpha o1)
- Map2k3 (mitogen activated protein kinase kinase 3)
- Raf1 (Raf-1 proto-oncogene, serine/threonine kinase)
- Pik3cb (phosphatidylinositol-4,5-bisphosphate 3-kinase, catalytic subunit beta)
- Map2k6 (mitogen-activated protein kinase kinase 6)
- Cxcl9 (C-X-C motif chemokine ligand 9)
- Cxcl13 (C-X-C motif chemokine ligand 13)
- Pik3r2 (phosphoinositide-3-kinase regulatory subunit 2)
- Mapk11 (mitogen-activated protein kinase 11)
- Pik3r3 (phosphoinositide-3-kinase regulatory subunit 3)
- Mapk1 (mitogen activated protein kinase 1)
- Gnai3 (G protein subunit alpha i3)
- Gnb1 (G protein subunit beta 1)
- Gnai2 (G protein subunit alpha i2)
- Mapk14 (mitogen activated protein kinase 14)
- Cxcl11 (C-X-C motif chemokine ligand 11)
- Src (SRC proto-oncogene, non-receptor tyrosine kinase)
- Map2k1 (mitogen activated protein kinase kinase 1)
- Rictor (RPTOR independent companion of MTOR, complex 2)
- Pdpk1 (3-phosphoinositide dependent protein kinase-1)
- Mapk3 (mitogen activated protein kinase 3)
- Akt1 (AKT serine/threonine kinase 1)
- Arrb1 (arrestin, beta 1)
- Gnaz (G protein subunit alpha z)
- Nras (NRAS proto-oncogene, GTPase)
- Cxcr3 (C-X-C motif chemokine receptor 3)
- Kras (KRAS proto-oncogene, GTPase)
- Dnm1 (dynamin 1)
- Itgal (integrin subunit alpha L)
- Ccl11 (C-C motif chemokine ligand 11)
- Gnai1 (G protein subunit alpha i1)
